# Adenosine disphosphate

Organism: Homo sapiens
Source: Probes & Drugs

Targets (4):
- CCK (cholecystokinin): biochemical pActivity 6.0
- HSPA1A (heat shock protein family A (Hsp70) member 1A): biochemical pActivity 6.3
- P2RX2 (purinergic receptor P2X 2): biochemical pActivity 7.17
- P2RX3 (purinergic receptor P2X 3): biochemical pActivity 6.34
